Organism: Arabidopsis thaliana
Source: Gene Ontology annotations
Aspect: molecular function
Evidence codes: IDA direct assay; IEA electronic annotation; ISS sequence or structural similarity

Genes annotated directly (5):
- AT1G17860: enables, IDA PMID:30042779; IEA
- AT2G43120 (RmlC-like cupins superfamily protein): enables, IDA PMID:24947605
- KTI1: enables, IEA
- DR4 (drought-repressed 4): enables, ISS PMID:7823904
- AT1G72290: enables, IDA (has input RD21A; has input RD21B) PMID:26160583

Further genes annotated to more specific terms (40):
- AT1G73325
- AT3G46860
- TI1
- AT1G51330
- AT5G47550 (Cystatin/monellin superfamily protein)
- CYS1 (cystatin-1)
- AT1G72060
- AT1G62160
- AT2G35580
- SERPIN1
- AT3G50020
- AT3G04320
- AT2G38870
- UPI
- AT1G64010
- CYS2 (PHYTOCYSTATIN 2)
- TI2
- AT1G63280
- AT2G37435 (Cystatin/monellin superfamily protein)
- AT5G43570
- AT5G05110 (Cystatin/monellin family protein)
- AT2G38900
- RING (SBP (S-ribonuclease binding protein) family protein)
- CCP3
- AT3G45220
- SRP2 (serpin 2)
- AT1G48530 (proteasome inhibitor-like protein)
- AT4G16500 (Cystatin/monellin superfamily protein)
- AT5G45277
- AT3G53970 (proteasome inhibitor-like protein)
- CYSA (cystatin A)
- AT1G03710 (Cystatin/monellin superfamily protein)
- AT1G62170
- AT3G04330
- AT2G26390
- AT1G71950
- SRP3 (serpin 3)
- AT5G05040 (Cystatin/monellin superfamily protein)
- CYSB (cystatin B)
- AT3G61980

GO term: peptidase inhibitor activity
Binds to and stops, prevents or reduces the activity of a peptidase, any enzyme that catalyzes the hydrolysis peptide bonds.
Identifier: GO:0030414
Parent terms: is a enzyme inhibitor activity; is a peptidase regulator activity
Child terms with annotated genes: endopeptidase inhibitor activity (44)
